GO term: receptor ligand activity
Species: Canis lupus familiaris
Database: Gene Ontology annotations
Description: The activity of a gene product that interacts with a receptor to effect a change in the activity of the receptor. Ligands may be produced by the same cell that expresses the receptor. Ligands may also be expressed at the plasma membrane of an adjacent cell (e.g. Notch ligands) or be secreted and diffuse extracellularly from their point of origin to the receiving cell (e.g. interleukins).
Identifier: GO:0048018
Synonyms: signaling receptor ligand activity
Parent terms: is a signaling receptor activator activity
Child terms with annotated genes: opioid peptide activity (4); cytokine activity (182); hormone activity (99); growth factor activity (118); morphogen activity (4); death receptor agonist activity (1); chemoattractant activity (27); chemorepellent activity (26); neuropeptide activity (24)
Aspect: molecular function
Further genes annotated only to more specific terms: 347
Evidence codes: IBA biological aspect of ancestor; IEA electronic annotation; ISS sequence or structural similarity

Genes annotated directly (3):
- ZP3 (zona pellucida glycoprotein 3): enables, IEA; ISS
- VEGFA (vascular endothelial growth factor A): enables, ISS
- IAPP (islet amyloid polypeptide): enables, ISS; IEA

Genes annotated directly: enables, IBA (19):
A0A8I3P952, PDCD1LG2, ICAM1, KAZALD1, C1QC, ICAM5, CLEC2B, IGFBPL1, LOC480476, IZUMO1, C1QA, LOC100683099, RLN3, C1QB, C1QTNF5, EMILIN1, C1QTNF2, SECTM1, LOC607055

Genes annotated directly: enables, IEA (57):
- EREG (epiregulin)
- PECAM1 (platelet and endothelial cell adhesion molecule 1)
- WNT3A (Wnt family member 3A)
- IL17D (interleukin 17D)
- LRPAP1 (LDL receptor related protein associated protein 1)
- F2RL2 (coagulation factor II thrombin receptor like 2)
- TNFSF13 (TNF superfamily member 13)
- INS (insulin)
- APOB (apolipoprotein B)
- WNT2 (Wnt family member 2)
- EDA (ectodysplasin A)
- CD72 (CD72 molecule)
- EDN1 (endothelin 1)
- CTSG (cathepsin G)
- WNT9A (Wnt family member 9A)
- NXNL1 (nucleoredoxin like 1)
- GPR15LG (G protein-coupled receptor 15 ligand)
- SEMA3E (semaphorin 3E)
- APOA2 (apolipoprotein A2)
- SFRP2 (secreted frizzled related protein 2)
- A0A8I3N6H9
- SEMA6D (semaphorin 6D)
- CLU (clusterin)
- ANGPT1 (angiopoietin 1)
- BTC (betacellulin)
- EGF (epidermal growth factor)
- ANGPT2 (angiopoietin 2)
- WNT8B (Wnt family member 8B)
- HMGB1 (high mobility group box 1)
- DLL4 (delta like canonical Notch ligand 4)
- LAMA1 (laminin subunit alpha 1)
- GIP (gastric inhibitory polypeptide)
- LGI1 (leucine rich glioma inactivated 1)
- AREG (amphiregulin)
- TNF (tumor necrosis factor)
- GCG (glucagon)
- BAG6 (BAG cochaperone 6)
- WNT10A (Wnt family member 10A)
- CCK (cholecystokinin)
- SST (somatostatin)
- TAFA5 (TAFA chemokine like family member 5)
- F2 (coagulation factor II, thrombin)
- TNFSF12 (tumor necrosis factor (ligand) superfamily, member 12)
- CXCL13 (C-X-C motif chemokine ligand 13)
- NRG3 (neuregulin 3)
- PNOC (prepronociceptin)
- APOA1 (apolipoprotein A1)
- APOE (apolipoprotein E)
- C3 (complement C3)
- CCL26 (C-C motif chemokine ligand 26)
- PYY (peptide YY)
- FN1 (fibronectin 1)
- WNT1 (Wnt family member 1)
- HBEGF (heparin binding EGF like growth factor)
- WNT8A (Wnt family member 8A)
- PGLYRP1 (peptidoglycan recognition protein 1)
- TNFSF13B (TNF superfamily member 13b)

Genes annotated directly: enables, IBA; IEA (16):
CD70, CD86, FGL1, GAS6, GREM1, GREM2, ICAM3, ICAM4, MMRN2, NBL1, NECTIN2, NTS, TAFA1, TAFA2, TAFA3, TAFA4
